16863911-table1
Homo sapiens, Harmonizome dataset GeneSigDB Published Gene Signatures

Study: PMID:16863911
Link: http://genesigdb.org/genesigdb/signaturedetail.jsp?signatureId=16863911-table1
Set type: PubMedID
Association: gene-PubMedID associations by PubMedID of publication reporting gene signature
Measurement: association by data aggregation

Genes (99):
ALOX5 ANXA1 ARIH2 ARL5B AURKA BCL10 BHLHE40 BLNK BUB1B CCND3 CCNE2 CD200 CD83 CDC42 CDK1 CHD2 CITED2 CLC CLK4 CPSF6 CXCR4 DLGAP5 DNTT DTL DUSP1
DUSP6 EGFR EGR1 EGR3 ELL2 ETNK1 FIGNL1 FKBP5 FLT3 FOS FOSB FUBP1 GIMAP7 GIMAP8 GPR183 H2BC12 H3-3B HAPSTR1 HBA1 HBB HECTD1 HMMR HSPA1B ID1 IDH1
IER2 IFIH1 IL7R IRF8 JCHAIN KCTD12 KIF11 KIF20A KLF4 KRAS LYZ MAMDC2 MASP2 MBNL1 MELK MPO MS4A3 MS4A6A MYC MYCN MYNN NFKBIA NUF2 NUSAP1 PNP
PTGS2 PTX3 RAD51AP1 RAPGEF6 RGCC RGS18 RNASE2 RNASE3 RRM2 RYBP S100A8 SACM1L SPTBN1 SRGN SUB1 TNFSF4 TOP2A TRIM13 TUBB4B TXNIP UHRF1 ZBTB24 ZNF12 ZNF451
